# GNF-PF-3084

Organism: Homo sapiens
Source: DGIdb

Targets (4):
- MCOLN3 (mucolipin TRP cation channel 3): DTC
- CYP1A2 (cytochrome P450 family 1 subfamily A member 2): DTC
- CYP2D6 (cytochrome P450 family 2 subfamily D member 6 (gene/pseudogene)): DTC
- CYP2C19 (cytochrome P450 family 2 subfamily C member 19): DTC
